Organism: Danio rerio
Source: Gene Ontology annotations
Aspect: biological process
Evidence codes: IEA electronic annotation

Genes annotated directly (1):
- ints1 (integrator complex subunit 1): involved in, IEA

GO term: U2 snRNA 3'-end processing
Any process involved in forming the mature 3' end of a U2 snRNA molecule.
Identifier: GO:0034474
Synonyms: U2 snRNA 3' end processing
Parent terms: is a snRNA 3'-end processing
